Organism: Homo sapiens
Source: Harmonizome dataset DisGeNET Gene-Disease Associations
Set type: disease
Association: gene-disease associations curated from genetic association studies
Measurement: genetic association by data aggregation from genome-wide association and other genetic association studies

Genes (8):
ADORA1 CYP2C9 GAD1 GAD2 GCLC SLC12A2 UGCG UGT1A6

Set: Post Traumatic Seizures
Link: https://www.disgenet.org/browser/0/1/0/C2921125
